Kinase: CDK7 (cyclin dependent kinase 7)
Species: Homo sapiens
Database: PTMsigDB
Category: kinase substrate sites curated by PhosphoSitePlus

Substrates and sites (25):
- AR (androgen receptor): S516
- CDK1 (cyclin dependent kinase 1): T161
- CDK11B (cyclin dependent kinase 11B): T595
- CDK12 (cyclin dependent kinase 12): T893
- CDK2 (cyclin dependent kinase 2): Y168; T160; S46; T165
- CDK4 (cyclin dependent kinase 4): T172
- CDK6 (cyclin dependent kinase 6): T177
- CDK9 (cyclin dependent kinase 9): S175
- E2F1 (E2F transcription factor 1): T433; S403
- ERCC3 (ERCC excision repair 3, TFIIH core complex helicase subunit): S90
- ESR1 (estrogen receptor 1): S118
- MCM2 (minichromosome maintenance complex component 2): S5; S41; S13; S4; S108; S40; T59; S53; S139; S27; S7
- MED1 (mediator complex subunit 1): T1457
- NR5A1 (nuclear receptor subfamily 5 group A member 1): S203
- OGFOD1 (2-oxoglutarate and iron dependent oxygenase domain containing 1): S256
- PCGF6 (polycomb group ring finger 6): S30
- POLR2A (RNA polymerase II subunit A): S1616; S1621; S1619; S1878
- POU5F1 (POU class 5 homeobox 1): S12
- RARA (retinoic acid receptor alpha): S77
- RARG (retinoic acid receptor gamma): S79; S77
- RB1 (RB transcriptional corepressor 1): S780; S807; S811
- SMAD1 (SMAD family member 1): S206
- SUPT5H (SPT5 homolog, DSIF elongation factor subunit): T784; T775; S782; S773
- TP53 (tumor protein p53): S371; S376; S378; S392; S33
- XRN2 (5'-3' exoribonuclease 2): T439
